Organism: Homo sapiens
Source: CellMarker 2.0
Tissue: Undefined
Condition: Gastrointestinal cancer

Marker genes (1):
- TNFRSF4 (TNF receptor superfamily member 4): reported as OX40; experiment (PMID 35413272)

Cell type: CD4+ T cell, Undefined, Gastrointestinal cancer
Cell Ontology: CL:0000624
Papers: Transcriptomic profiles of neoantigen-reactive T cells in human gastrointestinal cancers. Cancer cell 2022 (PMID 35413272)
